Organism: Homo sapiens
Source: Enrichr library CellMarker 2024
Set type: marker genes of a cell type
Resource: http://bio-bigdata.hrbmu.edu.cn/CellMarker/

Genes (18):
AMBP, ANPEP, BMP4, CD19, CD248, COL1A1, COL1A2, COL3A1, CSPG4, DCN, FOXC1, FOXC2, FOXF2, KAT14, KCNJ8, MCAM, PDGFRB, RGS5

Set: Pericyte Brain Human
